Phenotype: decreased liver glutathione peroxidase activity
Species: Rattus norvegicus
Database: Rat Genome Database, Mammalian Phenotype annotations
Description: reduction in the ability to catalyze the reaction: 2 glutathione + hydrogen peroxide = oxidized glutathione + 2 H2O in the liver
Identifier: MP:0014894
Synonyms: decreased liver GSH-Px activity; decreased liver GSHPx activity; reduced hepatic GPX activity
Parent terms: is a decreased glutathione peroxidase activity; is a abnormal liver glutathione peroxidase activity; is a decreased liver enzyme/coenzyme activity

Genes whose perturbation gives this phenotype (1):
- Gja8 (gap junction protein, alpha 8): PMID:27871290
